Organism: Homo sapiens
Source: Gene Ontology annotations
Aspect: biological process
Evidence codes: IBA biological aspect of ancestor; IDA direct assay; IEA electronic annotation

Genes annotated directly (4):
- F11 (coagulation factor XI): involved in, IDA PMID:89876; IBA; IEA
- F12 (coagulation factor XII): involved in, IDA PMID:89876
- KLKB1 (kallikrein B1): involved in, IDA PMID:89876; IBA; IEA
- PLG (plasminogen): involved in, IDA (has input fibrinogen complex) PMID:26667841; IDA PMID:6438154

GO term: positive regulation of fibrinolysis
Any process that activates, maintains or increases the frequency, rate or extent of fibrinolysis, an ongoing process that solubilizes fibrin, resulting in the removal of small blood clots.
Identifier: GO:0051919
Synonyms: up regulation of fibrinolysis; up-regulation of fibrinolysis; upregulation of fibrinolysis
Parent terms: is a negative regulation of blood coagulation; is a positive regulation of biological process; is a regulation of fibrinolysis
Regulates: positively regulates fibrinolysis
